Organism: Homo sapiens
Source: Harmonizome dataset DisGeNET Gene-Disease Associations
Set type: disease
Association: gene-disease associations curated from genetic association studies
Measurement: genetic association by data aggregation from genome-wide association and other genetic association studies

Genes (11):
- CRYZ (crystallin zeta)
- CYP3A4 (cytochrome P450 family 3 subfamily A member 4)
- CYP3A5 (cytochrome P450 family 3 subfamily A member 5)
- HOXA5 (homeobox A5)
- HOXA9 (homeobox A9)
- KMT2A (lysine methyltransferase 2A)
- NQO1 (NAD(P)H quinone dehydrogenase 1)
- PDGFRA (platelet derived growth factor receptor alpha)
- RUNX1 (RUNX family transcription factor 1)
- RUNX1T1 (RUNX1 partner transcriptional co-repressor 1)
- TP53 (tumor protein p53)

Set: Therapy-Related Acute Myeloid Leukemia And Myelodysplastic Syndrome
Link: https://www.disgenet.org/browser/0/1/0/C1292776
